Set: Absent Speech
Species: Homo sapiens
Database: Harmonizome dataset DisGeNET Gene-Phenotype Associations
Description: Complete lack of development of speech and language abilities. (Human Phenotype Ontology, HP_0001344)
Link: https://www.disgenet.org/browser/0/1/0/C1854882
Set type: phenotype
Association: gene-phenotype associations curated from genetic association studies
Measurement: genetic association by data aggregation from genome-wide association and other genetic association studies

Genes (230):
ACTL6B, ADSL, AFG2A, AIMP2, ALDH18A1, ALG1, ALG11, ANKRD11, AP3B2, AP4B1, ARID1A, ARID1B, ASH1L, ASXL3, ATP6V1A, ATRX, BCL11B, BICD2, BLTP1, BRAT1, C2CD3, CACNA1B, CACNA1E, CAMK2A, CAMK2B,
CARS2, CASK, CCDC47, CCDC88A, CCND2, CDC42, CDK13, CHAMP1, CHMP1A, CLCN4, CLIC2, CLP1, CNKSR2, CNNM2, CNTNAP2, COG4, COG8, CPLX1, CSNK2A1, CSPP1, CTNNA2, CTNNB1, CUL4B, CYFIP2, DAG1,
DARS2, DCPS, DEAF1, DEGS1, DENND5A, DHX30, DNM1, DPM2, DYRK1A, EARS2, EBF3, EEF1A2, ELP2, ERLIN2, EXOSC3, FARS2, FGF12, FOXG1, FRMD4A, FRMPD4, FRRS1L, FUCA1, GABBR2, GABRB2, GABRD,
GABRG2, GATAD2B, GEMIN4, GMPPB, GNAO1, GNS, GPT2, GRIA4, GRIN1, GRIN2B, GRIN2D, GRM1, HERC1, HIKESHI, HIVEP2, HNRNPH2, HNRNPU, HTT, HUWE1, IFIH1, IQSEC2, IREB2, IRF2BPL, ISCA2, KAT6A,
KCNA2, KCNAB2, KCNB1, KCNQ2, KCNQ5, KIAA0586, KIF15, KIF1A, KIF5C, KLHL15, LAS1L, LINGO1, LIPT2, LNPK, MACF1, MAGEL2, MBOAT7, MCOLN1, MDH2, MECP2, MED12, MFF, MFSD2A, MID2, MPDU1,
MRPS34, MTOR, NACC1, NCAPD2, NCAPG2, NEDD4L, NEXMIF, NGLY1, NRXN1, NTRK2, OTUD6B, PACS1, PARS2, PGAP1, PGAP2, PIGA, PIGG, PIGN, PIGP, PIGV, PIGW, PMPCB, PNPT1, POGZ, POMT1,
PPP2R1A, PPP2R5D, PPP3CA, PRDM16, PRPS1, PURA, PYCR2, RAB11B, RAB3GAP2, RAC1, RARS2, RERE, RHOBTB2, RMND1, SCN2A, SCN3A, SCN8A, SERAC1, SETBP1, SHROOM4, SIK1, SKI, SLC16A2, SLC1A2, SLC1A4,
SLC25A12, SLC2A1, SLC33A1, SLC6A17, SLC6A3, SLC9A6, SMARCA2, SMARCE1, SMS, SNX14, SOX5, SPTBN4, ST3GAL5, STIM1, STRADA, STXBP1, SYNGAP1, TANGO2, TBCD, TBCK, TBR1, TCF4, TCTN2, TELO2, TIMM50,
TMEM231, TMEM67, TMTC3, TOE1, TRAPPC11, TRAPPC2L, TRIO, TRIT1, TRRAP, TUBA8, UBA5, UBE3A, UBE3B, UFC1, UFM1, UNC80, UQCRQ, USP27X, VPS11, WAC, WARS2, WDR26, WDR4, WDR45, WDR45B,
YME1L1, ZBTB18, ZEB2, ZMIZ1, ZSWIM6
